# ZNF883 (zinc finger protein 883)

Organism: Homo sapiens
Source: ChEA3 tissue library, hematopoietic
Content: genes co-expressed with the factor in samples of this tissue

Co-expressed genes (300):
COX6B1P2, SERTM2, TAS2R9, RP11-263K19.8, LATS2, AC006195.2, CBX3P5, TBC1D3P1, RP11-960H2.1, GCNT2P1, FAM120AOS, RP11-146F11.2, RP11-51F16.8, LINC02694, BNIP3P42, RP11-5K16.3, RPS4XP13, RP11-77P16.3, GJA1P1, GPR150, BNIP3P13, RP11-166N6.3, TBC1D3L, RP11-934B9.3, TBC1D3F,
TCEANC2, VCX3B, LDHAL6DP, ZNF711, SFR1P1, TRPC1, RP11-29B11.5, REG1B, RP11-350D17.3, PIGA, BATF3, ALOXE3, SLC1A6, RBMX2P3, SYT15, RP11-334E6.4, ARL2BPP2, PLS3, AC015688.3, RP13-401N8.3, CFAP263, GLA, CLIC6, BMAL2, CIB3,
DIRAS1, CCDC47, ZNF44, GPATCH1, BNIP3P29, TTC7B, CD320, PABPC1P5, COX7BP2, PSAT1P3, TSSK5P, RSL24D1P5, BNIP3P16, WNT2B, OR2S2, RP5-934G17.6, BTN2A3P, RP11-408E5.8, CH17-53B9.4, CDRT15, CLPTM1LP1, GYG2, CTC-479C5.6, NR5A1, AP000563.2,
AC104308.2, TMSB15A, RP11-1085N6.1, RABIF, ZNF155, ZNF286B, SLAIN2, ALG1L5P, CYP4F29P, TPT1P7, RP11-340I6.6, CTD-2319I12.10, ANGPTL1, AC012454.4, MLLT10P1, ZFP37, CTD-2528L19.4, ISCA1P3, INSYN2B, TRBV23OR9-2, AC103564.6, RP11-822E23.3, ANKRD28, PPARGC1B, RP11-8L18.2,
PEAR1, MTCO1P52, MOV10L1, USO1, RP11-201O14.2, CDRT15P1, SLC25A43, RP11-125A15.3, CDRT15L2, KRT18P3, FKTN, NKX6-2, TBC1D3E, AC243790.1, CTD-2248H3.1, CYP3A7-CYP3A51P, ZNF2, OR9H1, IAH1, RP11-203I16.7, RP11-227D13.2, GPAA1P1, DHRS2, TSPAN31, AC128677.3,
NPM1P38, AC138472.4, CTNS, HIGD1AP2, CAPN13, CWC15, DNAJC14, MAP3K13, RP11-365O16.5, SDHAP3, AC104843.4, STXBP6, RP11-426L16.10, TNFSF14, LIPT1, RP11-355O1.7, RTL6, ZNF16, RPL21P11, RP11-334E6.2, CLDN20, ATF7IP2, SUMO2P20, ZNF141, ZFHX2,
RP11-489M13.3, MAST4, TMEM185AP1, YRDCP1, RPS3AP40, CTD-2623H2.7, DIXDC1, MLLT10P2, TCEAL1, ALDH7A1, SNAPC3, ZNF578, AC024592.12, DYNC2LI1, AC079781.7, ZDHHC14, MORN2, RP11-350D23.4, PPM1J, SAMD11, AC005189.6, MIDEAS, RP1-317E23.6, PDZD8, RSL24D1P6,
ZSCAN9, RPL7AP11, OR2T33, RP11-471J7.1, NAE1, TMEM240, RXRG, ZCCHC17, ETHE1, RP11-673E1.3, RPL12P12, NEURL2, MAS1, CRHBP, SUMO2P3, RP11-303G3.9, OR1R1, RP11-57A19.4, RPL39P28, XXBAC-BPG541D20.6, MSL3B, CU104787.1, OR4A43P, ATP5MJ, RP3-461F17.2,
C1orf198, C1QTNF6, SNAPC1, FBXL12, DNM1P51, SMKR1, CTC-470C15.1, RP11-101B14.4, AC069213.4, STARD5, PPP1R11P1, QRICH1, KLF7, PELI3, PYCR3, FABP5P3, FHL5, MAIP1, AC092066.6, RP11-629B11.4, SNX19P3, XXBAC-BCX360G3.2, XXBAC-BPG554J19.2, TNRC6A, CTD-2008O4.1,
RP5-1132H15.3, ZNF528, NPM1P36, SRI, RP11-188C12.2, MARCHF2, METTL6, CLEC2B, CLDN14, CTD-2006C1.10, AF146191.6, LRRC75A, HAP1, TRBV5-6, PAPOLG, RP11-16E18.1, KLHL35, SHLD2, RPL10AP2, MTPAP, GAS2, TMC7, HOXB13, CD109, RP11-627K11.3,
CYB5A, ZNF189, RP13-638C3.6, NOP10, CBX5, RP3-366N23.4, KLB, MTNAP1, TAS2R42, RP11-749H20.3, NUPR2, KLHL27, SETBP1, KDM4D, AL356585.1, AL356585.2, LINC00680, NLGN4Y, ARID2, AP004289.2, AC011406.2, SNU13, REP15, GCNT2, BRSK2,
RPS4XP19, DSC2, CTA-246H3.11, PKIG, ERV3-1, KIAA1958, OR2T8, FNIP1, ARIH2OS, SLFN13, RPAIN, KICS2, NPM1P26, CDC50B, ANKS1B, SLC35A5, OR8U8, HMGN1P35, NOTCH2P1, RAB28, AHI1, CCDC197, CNNM1, KRT18P59, DNAAF9
